PMC4636226-pone.0141171.s004.xls-Genes UP mRNA-Unnamed 3
Homo sapiens, Enrichr library Rummagene signatures

Study: PMC4636226
Set type: gene sets mined from supplementary tables of open-access papers
Resource: https://rummagene.com/

Labelled up (578):
SCML4, MOGS, ECHDC2, CSNK1G2, HBB, ERCC3, DENND4B, AKAP8, SETD5, HBA1, DUS3L, PKD1, PCSK7, HSBP1L1, TNK2, PCED1A, RABGGTA, ZBP1, ITK, CAMTA2, HEMK1, OGT, RBM5, NBEAL2, CDK10,
SACM1L, SNRNP70, SMARCC2, VPS16, DGKA, HLA-DRA, MBD6, PPP1R12C, CCNT1, PPP6R2, N4BP2L2, ANKLE2, ZNF316, ZNF76, CCR7, USP20, TRMT2A, ZC3H11B, ENTPD6, SAFB2, SESN1, SFI1, PAXX, NSMCE4A, SLC12A6,
ZC3H12D, SPG11, RPS4X, MCM3AP, ABCA2, LLGL2, PNN, PCED1B, MPHOSPH9, TMEM175, AP1G2, MUTYH, MYO15B, INTS11, COG1, RBM6, PTCD3, DCAF8, HIF1A, PPP1R35, ABCF3, ARID4B, CD84, CDK11A, NFKB2,
AHCTF1, INPPL1, CCNL1, TRABD, STAT2, CD8B, ACAP3, INTS1, KDM2A, ITFG2, TMEM131L, BTN2A1, CDK12, RBM39, CSNK1D, LRRC37A, PRPF38B, ATG4D, LUC7L, SUN1, MMS19, LRRC37A3, PLA2G6, GRAP2, TPP2,
SLC8B1, SLC12A7, TMEM63A, SIGIRR, SRRM2, ANKZF1, OGA, TNFRSF10C, TRIM25, ELANE, INF2, TUT1, PDE4D, CHD3, CACTIN, PITRM1, FAM193B, ARRDC2, UBA7, HSH2D, SH2B1, CENPT, PILRB, NLRC5, HBD,
DPP7, DIP2A, PNKP, MAPK8IP3, SUPV3L1, ANKRD49, CLEC2D, CHERP, POLG, LTBP4, MPHOSPH8, MAFK, NOL11, SP140L, NAXD, REV1, ZFP36L2, KAT2B, SBNO2, ENTPD4, SF3B1, RABGGTB, TSPAN32, SLC7A6, LEF1,
DTX3, PACS2, SLC25A36, UBAP2L, JMJD1C, ATM, NOL8, MFGE8, DDX56, LPIN1, SETD1B, USF1, ARMH1, HERC4, ULK3, TCIRG1, SELENOO, SIN3B, VPS13C, RORA, DNMT1, QTRT1, TPCN1, VAMP1, CNTRL,
TMC6, TYK2, RAF1, STIM2, SGSM3, PCNX3, PER1, SPSB3, BBS2, SREBF1, DYNLT1, PATL2, IL6ST, NOP56, ANAPC2, DYNC1LI2, SLC20A1, RNF19A, CMTR1, ZNF638, AP5Z1, FAM76B, FHIP2B, HEXD, DEFA5,
SRSF11, RNF111, POLRMT, STX16, IKZF3, OFD1, ARID5A, IFI27L1, LPCAT4, FBXO32, ERCC6L2, ZC3H18, RALGDS, STMN3, ACTN1, R3HDM2, IFI27, ANKRD12, PLCD1, CARS1, SERPINB9, TARBP1, SLC25A28, MYBBP1A, ATG16L2,
NUMA1, PTOV1, VILL, KLHDC2, MICAL1, ATP8A1, LTBP3, ZCCHC2, DHX38, EXOSC2, MYLIP, CDK16, HIP1R, SRSF2, PHF12, NPEPPS, IL11RA, PPARD, TNFRSF25, ZC3H11A, CLK3, ARHGEF18, ZNF276, PPWD1, ATOSA,
PLCB2, RERE, AFF1, RUSF1, LIMK2, SREK1, PRMT7, ZMYM2, TXK, SECISBP2, BCL11B, SESN3, CCDC88B, STAT4, SATB1, ZBED5, CLK1, VPS8, SGSH, CDC16, NFKBIZ, FBXO44, LZTR1, MARCHF6, IFI44,
PDE4DIP, PSTPIP1, PTAR1, CCDC88C, TRMU, GTPBP2, CARMIL2, ACADVL, MINK1, SLC7A6OS, TMC8, PPAN-P2RY11, SLC25A37, EML4, TNFRSF10A, KMT2D, MOV10, TAF1D, TMEM156, GET4, NUP153, CDK5RAP3, TNFRSF10B, NECAP1, NAT9,
HGS, TUBGCP6, GALNS, CC2D1B, CEMIP2, NXF1, TCOF1, RASGRP2, TMEM94, RNF44, CXXC1, HNRNPH1, KDM3A, ARIH1, DDX60, CREBZF, FLYWCH1, TRAF1, SUPT7L, TPR, DHX36, TAPT1, USP34, SMG1, GSTM2,
TTC32, PIGG, MAU2, KIAA0319L, PHYKPL, NOP2, MAN2C1, ANO9, APPL2, FOXK1, UGCG, QRICH1, NADSYN1, SOCS2, EML3, LSG1, PIK3IP1, MACF1, HECTD1, SKIC3, FNBP4, BMAL1, CHKB, P4HTM, NLRP1,
CASP8, RBM25, EDC4, TRIM13, MAN2A2, SLC25A45, GALT, TRMT1, TCERG1, NAA16, PARP6, MUS81, RNF216, TRAK2, LRATD2, CDC42SE1, CRYBG1, FRYL, NEMF, IKBKB, ZFYVE27, NPDC1, DPH7, TUG1, ACAP1,
ZBTB17, EXOSC10, USP19, NUP160, IFI27L2, CCDC159, TNFRSF10D, SPG7, IKZF5, MARK3, FASTK, BIRC3, MTCH1, ATXN7, USP21, CELF1, PPIL2, REC8, WDR59, TBC1D4, ERCC5, CARS2, FCHO1, ABCA7, HBA2,
METTL17, PIK3CD, BCL3, NLRC3, CLASRP, PAN3, WDR74, RASA2, RSRP1, YJU2B, KDM3B, CDK5RAP1, LMF2, HDAC7, NGDN, ROCK1, CTC1, IRF9, SEMA4D, AKAP8L, MYO9B, GGA3, FAM13A, DHX30, NSUN2,
SC5D, SRSF6, ASXL1, PDE3B, SIRT7, RNF166, CHD1, MRPL38, TUT4, PPAN, ZMIZ2, TIA1, NISCH, ATG16L1, FANCA, PARP12, STRADB, DGKD, FCHSD1, NPRL2, AAK1, ZRANB2, ZC3H12A, MIB2, CORO7,
KRI1, SGSM2, CCNL2, DGKQ, ZSCAN18, POLR3E, WDR6, DDX42, TELO2, USP11, PGGHG, SERINC5, SYTL1, USP24, DIS3L2, ELK4, SOCS1, MSTO1, SLC75A1, TBC1D2B, LMBR1L, ARHGEF7, PIP4P1, PRP4K, SRRT,
COL6A2, DNMT3A, METTL3, PRPF39, EZH1, CCAR1, TMX3, PIK3R5, USP15, ANKRD13D, DHX15, BTN2A2, TECPR1, MLXIP, AP1G1, PNISR, ODF2L, FHIP1B, CAPN10, SPEN, OXNAD1, SLC39A13, DMTF1, SDR39U1, RHOT2,
ACIN1, DDX17, LRRC37B, MAT2A, DCAF15, DPH1, ZNF655, PRRC2C, ANKMY1, ARGLU1, HDAC10, FYRD1, DHRS3, LINS1, WHAMM, ZAP70, TRAPPC14, SPPL2B, CLK4, CDK11B, CHD2, SFSWAP, CCDC82, FBXO11, LRRC37A2,
BPTF, MED17, UHRF2, IFI44L, UBR5, LRCH4, PAN2, ARFGAP1, TSC2, TMEM259, FAM111A, PLK3, TNFSF8, RFNG, MYB, YY1AP1, TRAF3IP3, REXO1, TARDBP, CLCN7, XAF1, PIGH, LUC7L3, ARL16, ORMDL1,
ABCD4, GGA1, NOL4L, SP140, GON4L, CD8B2, ATP13A1, ZDHHC8, GTF3C2, HERC1, JAK3, BRD1, ZFP62, SMG5, ARHGEF1, NOL6, EIF2B5, CCNT2, RSRC2, NDST2, RBM26, BTN2A3P, PLCG1, UCKL1, BLTP1,
EML2, OSM, TBC1D10C
